Organism: Drosophila melanogaster
Source: FlyEnrichr library Anatomy GeneRIF
Set type: genes linked to the term through PubMed papers that mention both

Genes (18):
- Acf (ATP-dependent chromatin assembly factor large subunit)
- aub (aubergine)
- Bre1 (Bre1)
- brm (brahma)
- cas (castor)
- Cul2 (Cullin 2)
- da (daughterless)
- dpp (decapentaplegic)
- egg (eggless)
- eya (eyes absent)
- eyg (eyegone)
- hh (hedgehog)
- kug (kugelei)
- lin-52 (lin-52)
- Pak (p21-activated kinase)
- Set1 (SET domain containing 1)
- Su(var)3-3 (Suppressor of variegation 3-3)
- yki (yorkie)

Gene set: germarium
